Gene set: retinopathy, diabetic
Species: Homo sapiens
Database: Harmonizome dataset GAD Gene-Disease Associations
Description: disease cluster belonging to disease group vision (Genetic Association Database)
Set type: disease
Association: gene-disease associations curated from genetic association studies
Measurement: genetic association by data aggregation from genome-wide association and other genetic association studies

Genes (27):
ACE ADRB3 AGT AGTR2 AKR1B1 APOE AR CMA1 EDN1 GNB3 HFE HLA-DPB1 HLA-DQB1 HLA-DRB1 ICAM1 ITGA2B ITGB2 LTA NOS2 NOS3 NPY PECAM1 PON1 SELE SERPINE1
TNF VEGFA
